CHRND IDG ionchannel ARCHS4 coexpression
Homo sapiens, Enrichr library ARCHS4 IDG Coexp

Set type: genes whose expression correlates most with the named gene across public RNA-seq samples
Resource: http://amp.pharm.mssm.edu/archs4

Genes (299):
PFKFB1, PACSIN3, KBTBD13, RBM24, ACTC1, TMEM38A, MYH8, SMYD1, SH3BGR, VGLL2, DNASE1L1, CMYA5, HHATL, ASB5, SLN, SGCD, FITM1, AFAP1L1, FBXO40, SYPL2, POPDC3, HSPB2, PADI2, TEAD4, SCN1B,
PKIA, JPH2, MAMSTR, KRT40, SSPN, XIRP1, HRC, TRIM55, KCNJ12, MYL2, RAPSN, FILIP1, UCP3, PDE4DIP, DUSP26, ATP2A1, ALPK3, RTN2, STAC3, CA3, FBXO32, MLIP, HSPB3, MYL3, XIRP2,
CSRP3, ENO3, MYBPC1, FHL3, RAD23A, CHRNA10, AC007325.4, TCEA3, FYCO1, NIPSNAP2, PPP1R27, KLHL38, CDH15, SMTNL1, AMPD1, BIN1, STBD1, RP11-574K11.27, CACNA1S, APOBEC2, CLIC5, KLHL40, DHRS7C, DDIT4L, LRRC30,
MYH3, ASB2, SYNPO, OLFML2A, SRPK3, ADPRHL1, RP1-302G2.5, MYOD1, HSPB7, TMOD4, ASB12, KLHL41, ART3, SHD, USP13, ABLIM2, MYOZ1, ITGA7, YBX3, JPH1, LBX1, C1orf105, SNTA1, FBXO10, PPDPFL,
SYNM, FXYD1, S100A1, CASQ1, HSPB6, PLCD4, FNDC5, ABRA, LRRC14B, RPL7P3, TRIM63, KLHL31, HEYL, MB, MYADML2, FXR1, TCAP, LRRC20, STK25, PERM1, CH17-472G23.4, ANKRD2, RPS26P52, ASB10, PHKA1,
SYNPO2, CASQ2, SVIL, FHL1, DUSP13B, ENDOG, MYL4, TMEM52, SETD7, HSPB2-C11orf52, HJV, LMOD2, PDLIM3, CKM, LRRC2, CACNG6, SMOC2, MYOZ3, KCNJ11, ANKRD23, MYOM3, TRIM54, PEBP4, MYBPH, KBTBD12,
MYMK, MACROD1, EEF1A2, MYL1, TRIM7, SMTNL2, CHRNA1, PPP1R1A, SHISA4, OGDH, SGCA, SBK2, KCNS3, YIPF7, MUSTN1, SEMA6C, MYL11, SLC25A4, DMPK, GYS1, TBX15, PHYH, MYOT, MYH1, PPP2R3B,
PLPP7, MAP4, PGM1, PFKM, NT5C1A, RYR1, MYOM1, COX6A2, SAMD4A, AGL, BTBD1, UNC45B, CAP2, LRRC39, IP6K3, MYH7B, TNNI1, SRL, TNNT1, MYPN, SYNPO2L, CAPN6, CACNB1, MYO18A, MYL6B,
STYXL2, PRKACA, NRAP, SMCO1, DOK7, OBSCN, PTP4A3, CLCN1, MYOM2, TNNT3, MYLK2, DUSP29, KIF1C, MYH7, PYGM, SCN4A, RP11-451G4.2, DCAF6, TNNI2, TNNC1, MYH2, ACHE, LDHD, GPD1L, DYRK1B,
LMCD1, COL6A6, CACNG1, MYOZ2, AC013461.1, RPL3L, ADSS1, ATP1B4, CORO6, NMRK2, GAMT, PRKAA2, TPM2, COQ8A, MSS51, TNNC2, NFE2L1, CALML6, CAND2, CYB5R1, PPP1R3C, TTN, ACTN2, DEPTOR, TXLNB,
ART1, KLHL30, BANF1P2, ACTA1, SPTB, MYF6, TRDN, PGAM2, CCDC116, SMPX, RHOBTB1, WI2-1896O14.1, MYO18B, FLNC, SGCG, TACC2, ZBTB47, PROB1, ASB11, CACNA2D1, RP11-766F14.2, COX7A1, CFL2, PRKAG3, AK1,
ZNF106, RRAD, ITGB1BP2, MEGF10, FBP2, CHRNB1, PPP1R3A, CKMT2, IDI2, NEXN, CAV3, ACTN3, ATP2A2, CAPN3, DES, LDB3, HSPB8, SPEG, SIX1, CHRNG, C10orf71, SIRT2, NEB, MYBPC2
